GO0006144 purine base metabolic process
Homo sapiens, miEAA, miRWalk GO mature

microRNAs (64):
hsa-let-7a-5p, hsa-let-7b-5p, hsa-let-7e-5p, hsa-miR-1-3p, hsa-miR-10a-5p, hsa-miR-10b-5p, hsa-miR-1180-3p, hsa-miR-124-3p, hsa-miR-125a-3p, hsa-miR-125b-5p, hsa-miR-128-3p, hsa-miR-1296-5p, hsa-miR-1301-3p, hsa-miR-133a-3p, hsa-miR-148b-3p, hsa-miR-155-5p, hsa-miR-15b-5p, hsa-miR-16-5p, hsa-miR-17-3p, hsa-miR-181b-5p, hsa-miR-186-5p, hsa-miR-18a-3p, hsa-miR-192-5p, hsa-miR-193b-3p, hsa-miR-196a-5p,
hsa-miR-197-3p, hsa-miR-19b-3p, hsa-miR-20a-5p, hsa-miR-21-5p, hsa-miR-215-5p, hsa-miR-23a-3p, hsa-miR-23b-3p, hsa-miR-24-3p, hsa-miR-26b-5p, hsa-miR-27a-3p, hsa-miR-28-5p, hsa-miR-29a-3p, hsa-miR-29b-3p, hsa-miR-30a-5p, hsa-miR-30b-5p, hsa-miR-30c-5p, hsa-miR-320a-3p, hsa-miR-324-3p, hsa-miR-324-5p, hsa-miR-330-5p, hsa-miR-335-5p, hsa-miR-33b-5p, hsa-miR-342-3p, hsa-miR-34a-5p, hsa-miR-375-3p,
hsa-miR-376a-5p, hsa-miR-378a-5p, hsa-miR-425-5p, hsa-miR-484, hsa-miR-505-3p, hsa-miR-615-3p, hsa-miR-744-5p, hsa-miR-769-5p, hsa-miR-92b-3p, hsa-miR-93-3p, hsa-miR-93-5p, hsa-miR-939-5p, hsa-miR-96-5p, hsa-miR-98-5p
